Organism: Homo sapiens
Source: miEAA, miRPathDB Reactome mature

microRNAs (39):
- hsa-miR-200c-5p
- hsa-miR-130a-3p
- hsa-miR-3666
- hsa-miR-301a-3p
- hsa-miR-376c-3p
- hsa-miR-4260
- hsa-miR-572
- hsa-miR-4504
- hsa-miR-324-5p
- hsa-miR-185-5p
- hsa-miR-423-3p
- hsa-miR-223-3p
- hsa-miR-6078
- hsa-miR-331-3p
- hsa-miR-6074
- hsa-miR-208a-3p
- hsa-miR-212-3p
- hsa-miR-26a-5p
- hsa-miR-615-3p
- hsa-miR-301b-3p
- hsa-miR-130b-3p
- hsa-miR-651-3p
- hsa-miR-10b-5p
- hsa-miR-550a-3p
- hsa-miR-3117-5p
- hsa-miR-653-5p
- hsa-miR-186-5p
- hsa-miR-200a-3p
- hsa-miR-100-5p
- hsa-miR-454-3p
- hsa-miR-1180-3p
- hsa-miR-208b-3p
- hsa-miR-6802-5p
- hsa-miR-92a-3p
- hsa-miR-148a-3p
- hsa-miR-4295
- hsa-miR-5191
- hsa-miR-499a-5p
- hsa-miR-144-5p

microRNA set: p53-Dependent G1 DNA Damage Response
